Organism: Homo sapiens
Source: Enrichr library Rare Diseases GeneRIF ARCHS4 Predictions
Set type: genes associated with a disease
Resource: https://www.ncbi.nlm.nih.gov/gene/about-generif

Genes (200):
ABCD1, ACOD1, ACP5, ACSL1, ADA2, ADGRE2, ADORA2A, AMPD3, AOAH, AP5B1, APOBR, AQP9, ARAP1, ARHGAP31, ARRB2, BCL3, C1QA, C1QC, C3AR1, C5AR1, CAPG, CASP5, CCL2, CCL3, CCL3L3,
CCR1, CCR5, CCRL2, CD14, CD163, CD274, CD4, CD40, CD68, CD84, CEBPB, CHST11, CLEC4E, CLEC5A, CMKLR1, CREG1, CSF1R, CSF2RB, CTSB, CTSD, CTSL, CTSS, CTSZ, CXCL16, CXCL3,
CYBB, CYTH4, DDX60L, DHX58, EHD1, EMILIN2, FCER1G, FCGR2B, FCGRT, FERMT3, FFAR3, FGR, FLVCR2, FOLR2, FPR3, FTL, FUCA1, GBP2, GM2A, GNS, GPR132, GPR84, GRAMD1A, GRN, HCAR2,
HCK, HELZ2, HEXB, HK3, ICAM1, IER3, IFI30, IFNGR2, IGSF6, IL10RA, IL17RA, IL1B, IL1RN, IL27, IRAK2, IRF5, ITGAM, ITGAX, KCNQ1, KMO, LACTB, LAPTM5, LCP2, LGALS9, LGMN,
LHFPL2, LILRA6, LILRB1, LILRB2, LILRB3, LILRB4, LILRB5, LITAF, LY96, LYN, MAN2B1, MAP2K3, METRNL, MGAT1, MMP19, MMP9, MOB3C, MSC, MX2, MYO9B, NAMPT, NCF2, NFKB1, NFKB2, NFKBIE,
NINJ1, NIPAL4, NOD2, NPC2, NPL, NR1H3, OASL, OSCAR, PFKFB3, PIK3AP1, PIK3R5, PILRA, PIM3, PLA2G7, PLAUR, PLEK, PLEKHO1, PLEKHO2, PPP1R18, PRKCD, PSAP, PTAFR, PTGS2, PTPRJ, RAB20,
RAB7B, RELB, RHOG, RNASE1, RNF19B, SBNO2, SERPINB2, SIGLEC1, SIGLEC9, SIRPA, SLAMF7, SLAMF8, SLC11A1, SLC15A3, SLC2A6, SLC43A2, SLC49A3, SLC7A7, SOCS3, SOD2, SPHK1, SPI1, SQOR, SRC, STAB1,
STK40, STX11, TBXAS1, TCIRG1, THEMIS2, TICAM1, TLR2, TLR4, TLR8, TNF, TNFAIP2, TNFRSF1B, TNIP1, TNIP3, TOM1, TRAF1, TREML4, TRIM25, TYMP, TYROBP, UNC93B1, VASP, VAV1, VSIG4, ZC3H12A

Gene set: Mycetoma
